Organism: Mus musculus
Source: Enrichr library Allen Brain Atlas 10x scRNA 2021
Set type: marker genes of a cell type
Resource: https://portal.brain-map.org/

Up-regulated or higher (28):
Adcyap1r1, AF529169, Aff2, Asphd2, Btbd3, Cfap20dc, Cpne5, Daam1, Dlx6, Dock7, Ell2, Fam3c, Glrx, Gm16083, Gm28175, Igsf3, Kif26b, Lrrc3b, Lurap1l, Fez1, Mcc, Mthfs, Pou3f3, Ptprr, Retreg1,
Siah3, Smc2, Unc13c

Down-regulated or lower (28):
Gabrb1 B3galt1 Elavl4 Lrrc4c Csmd3 Rprml Kcnh7 Gabrg2 Nebl Adgrb3 Lrrtm3 Lrrtm4 Ncam2 Msra Lingo2 Arpp21 Cdkl5 Ppm1l Unc5c Pcdh17 Ntrk3 Apba1 Lrp1b Fam135b Adam23
Elmod1 Fry Atp8a1

Gene set: Mouse 66 Sst
